Organism: Caenorhabditis elegans
Source: WormBase anatomy annotations

Genes expressed here (3):
- egl-18 (Putative transcription factor egl-18): WBPaper00004833
- elt-6 (Transcription factor elt-6): WBPaper00004833
- hlh-1 (Myoblast determination protein 1 homolog): WBPaper00001358

Structure: MSpappppa
Embryonic cell of pedigree MSpappppa.
Identifier: WBbt:0006742
Parent terms: is a body wall muscle cell from MS lineage; is a embryonic cell; is a VMR
